Organism: Homo sapiens
Source: Rat Genome Database disease ontology annotations
Evidence codes: EXP inferred from experiment; IAGP association of genotype and phenotype; IEP expression pattern; IMP mutant phenotype; ISO sequence orthology

Genes annotated directly (202):
- CRP: ISO PMID:23398413
- GLUL: IAGP from ClinVar PMID:25741868
- SRC: EXP from CTD PMID:16600505
- GRM1: EXP from CTD PMID:15058486
- PTGER2: treatment, ISO PMID:22323596; ISO PMID:25656476; ISO PMID:36460083
- TMEM67: IAGP from ClinVar PMID:20232449
- TNF: EXP from CTD PMID:18455351; ISO PMID:20649973
- PIGN: IAGP from ClinVar PMID:16199547
- DCX: IAGP from ClinVar PMID:11071144
- GRM5: EXP from CTD PMID:17634364
- XRN2: ISO PMID:26869208
- POLG: IAGP from ClinVar PMID:11431686; IAGP from ClinVar PMID:12210792; IAGP from ClinVar PMID:15477547; 2 more
- MTOR: ISO PMID:23211629; ISO PMID:23724051
- NTF3 (neurotrophin 3): EXP from CTD PMID:8635431; ISO PMID:22019057
- AQP4: EXP from CTD PMID:20886625; ISO PMID:20886625; ISO PMID:22361023 | severity, ISO PMID:22361023
- BID: ISO PMID:18395616
- GRM8: ISO PMID:17430409
- CCR8: EXP from CTD PMID:17181556
- ABCC2: EXP from CTD PMID:16504477; ISO PMID:16504477
- GSK3B: treatment, ISO PMID:22761705
- AIF1: ISO PMID:17178407
- CD40: EXP from CTD PMID:18455351
- IL1RN: EXP from CTD PMID:19010416
- CHD2: IAGP from ClinVar PMID:23708187
- CASP1 (caspase 1): EXP from CTD PMID:18571097
- CCR10 (C-C motif chemokine receptor 10): EXP from CTD PMID:17181556
- PTPRZ1: ISO PMID:10582521
- KCNQ2: IAGP from ClinVar PMID:12742592
- HCN1: ISO PMID:21976514
- QDPR: ISO PMID:17366478
- GRIA1: ISO PMID:19914343; ISO PMID:25457025
- CCR9 (C-C motif chemokine receptor 9): EXP from CTD PMID:17181556
- IL18: ISO PMID:20674684
- MT-TW: IAGP from ClinVar PMID:25741868
- MEF2C: EXP from CTD PMID:18949272; ISO PMID:18949272
- ALAD: ISO PMID:20026167
- CCL2: EXP from CTD PMID:19490431; ISO PMID:17950261
- OSBPL2: treatment, ISO PMID:33132826
- KCNJ11: ISO PMID:22050960
- SSTR3 (somatostatin receptor 3): EXP from CTD PMID:18951627
- RGS4: ISO PMID:19126440
- MMP9: ISO PMID:17928157
- CAT: EXP from CTD PMID:15245787
- PTGS2 (prostaglandin-endoperoxide synthase 2): EXP from CTD PMID:18988310; ISO PMID:20643531; ISO PMID:32913950
- DAB1: ISO PMID:17314278
- SOCS3 (suppressor of cytokine signaling 3): ISO PMID:14614901
- SSTR4: EXP from CTD PMID:18951627; ISO PMID:18951627
- NCF2: ISO PMID:15606902
- GDNF: EXP from CTD PMID:12914250
- IL1B: ISO PMID:14678765; ISO PMID:22960129
- NOS1: EXP from CTD PMID:20149694
- KCTD7: IAGP from ClinVar PMID:25060828; IAGP from ClinVar PMID:28492532
- CKMT1B: ISO PMID:20979657
- GJB6: ISO PMID:12359154
- CX3CL1: treatment, ISO PMID:21481949
- RYR1: IAGP from ClinVar PMID:25741868; IAGP from ClinVar PMID:28492532
- KCNK5: EXP from CTD PMID:19220408
- DPYSL2: treatment, ISO PMID:22761705
- STXBP1 (syntaxin binding protein 1): IAGP from ClinVar PMID:19557857
- CXCL12: ISO PMID:19054393
- CDH2: EXP from CTD PMID:12125071
- EIF2AK3: EXP from CTD PMID:16492139
- ATM: ISO PMID:11852039
- CACNA1A: IAGP from ClinVar PMID:18597946; IAGP from ClinVar PMID:18940563; IAGP from ClinVar PMID:19344873; 2 more
- KCNK3: ISO PMID:18671295
- OSBPL7: IAGP from ClinVar PMID:25741868
- KCNMA1: EXP from CTD PMID:18695509
- BECN1: EXP from CTD PMID:19138675; ISO PMID:19138675
- ATP2A2 (ATPase sarcoplasmic/endoplasmic reticulum Ca2+ transporting 2): EXP from CTD PMID:15288437
- ACAN: ISO PMID:22934955
- ERBB4: ISO PMID:22158510
- CASP3 (caspase 3): EXP from CTD PMID:16679645 | treatment, ISO PMID:20214503
- NRG1: ISO PMID:22158510
- SSTR2: EXP from CTD PMID:18951627
- WDR20: IAGP from ClinVar PMID:25741868
- PLAT: ISO PMID:17040480
- GRIN2B: treatment, ISO PMID:25737709
- CNR1: EXP from CTD PMID:19368833; ISO PMID:19368833
- VEGFA: EXP from CTD PMID:17533168
- SOD2: ISO PMID:25333348
- EPO: EXP from CTD PMID:16679645
- BAX: treatment, ISO PMID:22849356
- NT5E: ISO PMID:16274951
- KCNC4: ISO PMID:17942314; ISO PMID:20971086
- OGG1: ISO PMID:18295498
- PCP4: ISO PMID:20505763
- JUNB: EXP from CTD PMID:7984056
- CYP11A1: ISO PMID:16780839
- KCNH1: IAGP from ClinVar PMID:25741868
- PROX1: ISO PMID:17042797
- CXCL1: ISO PMID:21535896
- CEP55: IAGP from ClinVar PMID:25741868
- GABRB3: ISO PMID:31356824
- CASP2 (caspase 2): disease progression, ISO PMID:17627033
- ABCB1: ISO from CTD PMID:14706787
- HSPA1A: IEP PMID:22509781
- GRIK1: ISO PMID:12724156
- NPY: ISO PMID:19270346
- JUN: EXP from CTD PMID:7984056
- BCL2: ISO PMID:18076646 | treatment, ISO PMID:22842798
- NLGN1 (neuroligin 1): ISO PMID:22539981
- RET: EXP from CTD PMID:12914250
- LAMP2 (lysosome associated membrane protein 2): EXP from CTD PMID:19272430
- SCN1A: IAGP from ClinVar PMID:17054684; IAGP from ClinVar PMID:25741868
- CCR5: ISO PMID:22248156
- PLAU: ISO PMID:17040480; ISO PMID:19527776; ISO PMID:20026272
- ABCG2: ISO PMID:16190927
- TFAM: ISO PMID:21854834
- GRN: ISO PMID:23887054
- TTN: IAGP from ClinVar PMID:25741868
- GRIN2A: ISO PMID:25457025; ISO PMID:25737709
- EEF1A2: IAGP from ClinVar PMID:25741868
- GATA3: IAGP from ClinVar PMID:14985365
- SLC18A3: ISO PMID:18394802
- ATP1A3: IAGP from ClinVar PMID:22842232
- NR3C1: ISO PMID:22050960
- H2AX: ISO PMID:21613478
- ANK3: EXP from CTD PMID:19306853; ISO PMID:19306853
- SLC6A8: ISO PMID:20979657
- HMOX1: EXP from CTD PMID:20971094; ISO PMID:20971094
- APOD: ISO PMID:10372566
- IDH2: ISO PMID:29778462
- PAFAH1B1: ISO PMID:10398295
- SETD5: IAGP from ClinVar PMID:25741868
- PPP1R1B: ISO PMID:25219249
- CCND1: treatment, ISO PMID:24051278
- JUND: EXP from CTD PMID:7984056
- SLC8A1: EXP from CTD PMID:20888801; ISO PMID:15461673
- CASP6: ISO PMID:15749343
- MFN1 (mitofusin 1): ISO PMID:27045873
- PAFAH1B2: ISO PMID:10398295
- NLGN2: ISO PMID:22539981
- BCL2L1: ISO PMID:24051278
- KDM4B (lysine demethylase 4B): IAGP from ClinVar PMID:33232677
- SCN8A: EXP from CTD PMID:19306853
- AQP1: ISO PMID:19619613
- EIF2AK2: EXP from CTD PMID:16492139
- IL6ST: ISO PMID:14614900
- PGF: ISO PMID:22079325
- DMD: EXP from CTD PMID:20886625; ISO PMID:20886625
- CCL4: ISO PMID:21731074
- ABAT: ISO PMID:9344635
- FOXO3: ISO PMID:23278239
- EIF2S1: EXP from CTD PMID:15003282
- CFL1 (cofilin 1): treatment, ISO PMID:27642592
- GHSR: ISO PMID:23129314
- GABRB2: IAGP from ClinVar PMID:25741868
- GRIN1: ISO PMID:25457025
- RELA: ISO PMID:17727632
- PRKCB: ISO PMID:15058486
- BDNF: EXP from CTD PMID:8635431; IMP PMID:19686240; ISO PMID:19366663
- RNU6ATAC: IAGP from ClinVar PMID:25741868
- GAP43 (growth associated protein 43): EXP from CTD PMID:10366005
- GRIA2: EXP from CTD PMID:19222700; ISO PMID:25457025
- APEX1: ISO PMID:11852039
- CLCN4: IAGP from ClinVar PMID:25741868
- CRH: EXP from CTD PMID:7756609
- ELAVL4 (ELAV like RNA binding protein 4): ISO PMID:17577668
- NGF: EXP from CTD PMID:8635431
- ADGRG1: IAGP from ClinVar PMID:25741868
- CCR7: EXP from CTD PMID:17181556
- MIR21: ISO PMID:22019057 | ameliorates, ISO PMID:29751355
- ABCC8: ISO PMID:22050960
- SLC8A3: EXP from CTD PMID:20888801; ISO PMID:15461673
- ALDH18A1: IAGP from ClinVar PMID:25741868
- HNRNPU (heterogeneous nuclear ribonucleoprotein U): IAGP from ClinVar PMID:22678713
- ASCL1: ISO PMID:11564418
- CASP8: EXP from CTD PMID:18571097; ISO PMID:15036620
- OLIG2: ISO PMID:31415741
- NQO1: treatment, ISO PMID:28386312
- PNPO: EXP from CTD PMID:19356691
- HRH3: ISO PMID:16137576
- FOS: EXP from CTD PMID:16696126
- NTRK3: EXP from CTD PMID:8635431
- HSPB1: EXP from CTD PMID:20971094
- SSTR1: EXP from CTD PMID:18951627
- NOS2: EXP from CTD PMID:20149694
- RELN: IAGP from ClinVar PMID:25741868; ISO PMID:17314278
- PTK2B: EXP from CTD PMID:16600505; ISO PMID:16600505
- ADAM10: ISO PMID:15950787
- NEFH: IEP PMID:22509781
- BCL2L2: ISO PMID:15036620
- CCR2: EXP from CTD PMID:19490431
- PDXK: EXP from CTD PMID:19356691
- SLC12A5: EXP from CTD PMID:20600929
- CCL3: EXP from CTD PMID:19490431; ISO PMID:22248156
- SLC8A2: ISO PMID:15461673
- CCR3: EXP from CTD PMID:19490431
- HTRA2: ISO PMID:21132459
- HSD11B1: ISO PMID:22050960
- ADAM9: ISO PMID:15950787
- CRELD1: IAGP from ClinVar PMID:25741868
- CX3CR1 (C-X3-C motif chemokine receptor 1): treatment, ISO PMID:21481949
- SNTA1: EXP from CTD PMID:20886625; ISO PMID:20886625
- GLP1R: ISO PMID:12925848
- FLNA: IAGP from ClinVar PMID:16299064
- SSTR5: EXP from CTD PMID:18951627
- NTRK2: EXP from CTD PMID:8635431
- PLAUR: ISO PMID:19527776
- DNM1L: IAGP from ClinVar PMID:20696759
- TICAM1: IAGP from ClinVar PMID:25741868
- UBE3A: IAGP from ClinVar PMID:25741868

Genes annotated directly: IAGP from ClinVar (9):
- AFG3L2 (AFG3 like matrix AAA peptidase subunit 2)
- ARID1B (AT-rich interaction domain 1B)
- NAA30 (N-alpha-acetyltransferase 30, NatC catalytic subunit)
- PIK3CA (phosphatidylinositol-4,5-bisphosphate 3-kinase catalytic subunit alpha)
- RAD54L2 (RAD54 like 2)
- RARS2 (arginyl-tRNA synthetase 2, mitochondrial)
- SP9 (Sp9 transcription factor)
- TAF1 (TATA-box binding protein associated factor 1)
- TRAK1 (trafficking kinesin protein 1)

Further genes annotated to more specific terms (1):
PNPLA8

Disease: status epilepticus
A prolonged seizure or seizures repeated frequently enough to prevent recovery between episodes occurring over a period of 20-30 minutes. The most common subtype is generalized tonic-clonic status epilepticus, a potentially fatal condition associated with neuronal injury and respiratory and metabolic dysfunction. Nonconvulsive forms include petit mal status and complex partial status, which may manifest as behavioral disturbances. Simple partial status epilepticus consists of persistent motor, sensory, or autonomic seizures that do not impair cognition (see also EPILEPSIA PARTIALIS CONTINUA). Subclinical status epilepticus generally refers to seizures occurring in an unresponsive or comatose individual in the absence of overt signs of seizure activity. (From N Engl J Med 1998 Apr 2;338(14):970-6; Neurologia 1997 Dec;12 Suppl 6:25-30)
Identifier: DOID:1824
Synonyms: absence status; Complex Partial Status Epilepticus; Electrographic Status Epilepticus; Generalized Convulsive Status Epilepticus; Generalized Status Epilepticus; grand mal status
Parent terms: is a epilepsy
Child terms with annotated genes: Epilepsia Partialis Continua (2)
